Organism: Homo sapiens
Source: MSigDB 2026.2.Hs, GO biological process

Members (81):
DEUP1 TMEM67 USP33 CEP63 ARHGEF10 CUL1 C2CD3 CHMP5 CEP131 SAXO6 CHMP2B CHMP4B NDC80 ITGB1BP2 POC5 NAT10 BRCA1 FBXL13 PKHD1 RAB6C RTTN CHORDC1 PPP1R35 KIAA0753 CEP72
VPS4B SASS6 WDR90 RBM14 PDCD6IP XRCC3 ROCK2 CNTROB CEP120 CEP135 BRCA2 CCDC57 BRSK1 CCDC15 SIRT1 WDR62 CEP76 STIL PLK2 CCNF CETN2 CHMP1A NDE1 KAT2B CEP192
CEP85 CHMP3 TRIM37 PLK4 CHMP1B CHMP2A CEP295 CDK2 ALMS1 PKD2 CEP295NL NPM1 FBXW5 CCP110 SAC3D1 CENATAC NUP62 CKAP5 POC1B CHMP4C CETN1 C10orf90 CEP44 SKP1 KAT2A
RBX1 CDK5RAP2 CEP152 GEN1 CPAP SPICE1

Gene set: GOBP_CENTROSOME_DUPLICATION
centrosome duplication
Exact source: GO:0051298
